Organism: Candida albicans SC5314
Source: Gene Ontology annotations
Aspect: biological process
Evidence codes: IBA biological aspect of ancestor

Genes annotated directly (2):
- CAALFM_C502320CA (uncharacterized protein): involved in, IBA
- CAALFM_C503460CA (uncharacterized protein): involved in, IBA

Further genes annotated to more specific terms (26):
ARV1, CAALFM_C104280CA, CAALFM_C300470WA, CAALFM_C403130WA, CAALFM_C407200CA, CAALFM_C500040CA, CAALFM_C503120WA, CAALFM_C505040WA, CAALFM_C505210WA, CAALFM_C601370WA, CWH43, DPM1, ERI1, GPI1, GPI13, GPI14, GPI15, GPI19, GPI2, GPI7, GPI8, GUP1, GWT1, MCD4, SMP3,
SPT14

GO term: GPI anchored protein biosynthesis
Any process leading to the post-translational modification of a protein with a GPI anchor to achieve full functional capacity of the protein.
Identifier: GO:0180046
Parent terms: is a protein maturation
Child terms with annotated genes: GPI anchor biosynthetic process (23); attachment of GPI anchor to protein (4)
